# mmu-miR-33-3p

Organism: Mus musculus
Source: DIANA-TarBase v9

Targets supported by HITS-CLIP (97):
Bhlhe40 Tnfaip1 Sash1 Arhgap35 Fam114a2 Gm20547 Hao1 Cps1 Kif1c Wdr26 H6pd Eef2 Heatr5b Aldh1a1 Fbxl20 Polr1a Hspa9 Nit1 Smarcc1 Layn Acsl1 Psmd4 Egfr Cpeb2 Atp5f1a
Snx17 Acsl3 Tapt1 Pdia3 Gstz1 Herc4 Etnk1 Neo1 Glud1 Ddx6 Pon3 Ap2b1 Dst C1galt1 Epc2 Phf20 Ncapg Ddx3x Tbk1 Plec Nedd4 Cep85l Crot Hadha Cox5a
Acadvl Dpyd Dync1h1 Pptc7 Dnajc3 Slc27a2 Ehbp1 Gnai3 Ghr Rab4b Birc6 Tgfbr1 Afdn Ell2 Slco1a4 Smc1a Pmpcb Pklr Smg7 Rlf Xrcc1 Cdkal1 Ppp1r15b Ing3 Nr1d2
Tbc1d22b Fn1 Max Nsd3 Slc40a1 Acvr1b Pah Acvr1 Ptar1 Mrpl12 Pls3 Fgd6 Klf3 Hsdl1 Mbnl2 Acsl5 Smarca2 Lss Ppp4r3a Cd3e Hdlbp Hmgcs2

Targets supported by qCLASH (3):
- Arfgef1 (ARF guanine nucleotide exchange factor 1)
- Rnf10 (ring finger protein 10)
- Usp32 (ubiquitin specific peptidase 32)
